antennal primordium (part 2 of 2)
Drosophila melanogaster, Alliance of Genome Resources curated wild-type expression

A(n) primordium that develops into some embryonic antennal sense organ. It develops from some antennal anlage.

Identifier: FBbt:00005510
Parent terms: is a developing embryonic structure; is a primordium; is a anterior ectoderm derivative; part of extended germ band embryo

Genes expressed here, continued:
- jbug: (embryonic stage 10, RNA in situ); (embryonic stage 9, RNA in situ)
- jigr1: (embryonic stage 9, RNA in situ); (embryonic stage 10, RNA in situ)
- Klp61F: (embryonic stage 10, RNA in situ); (embryonic stage 9, RNA in situ)
- klu: (embryonic stage 10, RNA in situ); (embryonic stage 9, RNA in situ)
- knrl: (embryonic stage 9, RNA in situ); (embryonic stage 10, RNA in situ)
- ktub: (embryonic stage 9, RNA in situ); (embryonic stage 10, RNA in situ)
- kuk: (embryonic stage 10, RNA in situ); (embryonic stage 9, RNA in situ)
- L (Lobe): (embryonic stage 9, RNA in situ); (embryonic stage 10, RNA in situ)
- l(1)sc: (embryonic stage 10, RNA in situ); (embryonic stage 9, RNA in situ)
- l(2)37Cb: (embryonic stage 11, RNA in situ); (embryonic stage 12, RNA in situ)
- l(2)k09913: (embryonic stage 9, RNA in situ); (embryonic stage 10, RNA in situ)
- l(3)neo38: (embryonic stage 10, RNA in situ); (embryonic stage 9, RNA in situ)
- La: (embryonic stage 10, RNA in situ); (embryonic stage 9, RNA in situ)
- Lac: (embryonic stage 9, RNA in situ); (embryonic stage 10, RNA in situ)
- lin-28: (embryonic stage 9, RNA in situ); (embryonic stage 10, RNA in situ)
- link: (embryonic stage 10, RNA in situ); (embryonic stage 9, RNA in situ)
- Lint-O (L(3)mbt interactor in ovarian somatic cells): (embryonic stage 9, RNA in situ); (embryonic stage 10, RNA in situ)
- loco: (embryonic stage 11, RNA in situ); (embryonic stage 12, RNA in situ)
- lok: (embryonic stage 9, RNA in situ); (embryonic stage 10, RNA in situ)
- lov: (embryonic stage 10, RNA in situ); (embryonic stage 9, RNA in situ)
- Lrch: (embryonic stage 9, RNA in situ); (embryonic stage 10, RNA in situ)
- Lrt: (embryonic stage 10, RNA in situ); (embryonic stage 9, RNA in situ)
- mab-21: (embryonic stage 9, RNA in situ); (embryonic stage 10, RNA in situ)
- mad2 (mad2): (embryonic stage 10, RNA in situ); (embryonic stage 9, RNA in situ)
- MAGE: (embryonic stage 10, RNA in situ); (embryonic stage 9, RNA in situ)
- mago: (embryonic stage 10, RNA in situ); (embryonic stage 9, RNA in situ)
- Map60 (Microtubule-associated protein 60): (embryonic stage 10, RNA in situ); (embryonic stage 9, RNA in situ)
- mars: (embryonic stage 9, RNA in situ); (embryonic stage 10, RNA in situ)
- Mcm2: (embryonic stage 12, RNA in situ); (embryonic stage 11, RNA in situ)
- Mcm3: (embryonic stage 10, RNA in situ); (embryonic stage 9, RNA in situ)
- Mcm5: (embryonic stage 9, RNA in situ); (embryonic stage 10, RNA in situ)
- Med: (embryonic stage 9, RNA in situ); (embryonic stage 10, RNA in situ)
- MED17 (Mediator complex subunit 17): (embryonic stage 9, RNA in situ); (embryonic stage 10, RNA in situ)
- Meltrin (meltrin): (embryonic stage 10, RNA in situ); (embryonic stage 9, RNA in situ)
- Mes2: (embryonic stage 9, RNA in situ); (embryonic stage 10, RNA in situ)
- MESR3: (embryonic stage 9, RNA in situ); (embryonic stage 10, RNA in situ)
- milt: (embryonic stage 9, RNA in situ); (embryonic stage 10, RNA in situ)
- Mink: (embryonic stage 10, RNA in situ); (embryonic stage 9, RNA in situ)
- mira: (embryonic stage 10, RNA in situ); (embryonic stage 9, RNA in situ)
- mirr: (embryonic stage 9, RNA in situ); (embryonic stage 10, RNA in situ)
- Mitf: (embryonic stage 9, RNA in situ); (embryonic stage 10, RNA in situ)
- mld: (embryonic stage 10, RNA in situ); (embryonic stage 9, RNA in situ)
- Mnt: (embryonic stage 9, RNA in situ); (embryonic stage 10, RNA in situ)
- mod(mdg4): (embryonic stage 10, RNA in situ); (embryonic stage 9, RNA in situ)
- mRpL45: (embryonic stage 9, RNA in situ); (embryonic stage 10, RNA in situ)
- msps: (embryonic stage 9, RNA in situ); (embryonic stage 10, RNA in situ)
- ncd: (embryonic stage 9, RNA in situ); (embryonic stage 10, RNA in situ)
- nclb (no child left behind): (embryonic stage 9, RNA in situ); (embryonic stage 10, RNA in situ)
- Ndfip: (embryonic stage 10, RNA in situ); (embryonic stage 9, RNA in situ)
- Nek2: (embryonic stage 9, RNA in situ); (embryonic stage 10, RNA in situ)
- nerfin-1: (embryonic stage 9, RNA in situ); (embryonic stage 10, RNA in situ)
- NetA: (embryonic stage 10, RNA in situ); (embryonic stage 9, RNA in situ)
- Neu2: (embryonic stage 9, RNA in situ); (embryonic stage 10, RNA in situ)
- neur: (embryonic stage 9, RNA in situ); (embryonic stage 10, RNA in situ)
- Nhe2: (embryonic stage 9, RNA in situ); (embryonic stage 10, RNA in situ)
- NimC4: (embryonic stage 9, RNA in situ); (embryonic stage 10, RNA in situ)
- Nin: (embryonic stage 10, RNA in situ); (embryonic stage 9, RNA in situ)
- Nnf1a: (embryonic stage 10, RNA in situ); (embryonic stage 9, RNA in situ)
- noc: (embryonic stage 9, RNA in situ); (embryonic stage 10, RNA in situ)
- nop5: (embryonic stage 10, RNA in situ); (embryonic stage 9, RNA in situ)
- Nopp140 (Nopp140): (embryonic stage 10, RNA in situ); (embryonic stage 9, RNA in situ)
- Nrt: (embryonic stage 9, RNA in situ); (embryonic stage 10, RNA in situ)
- nrv2: (embryonic stage 10, RNA in situ); (embryonic stage 9, RNA in situ)
- nub: (embryonic stage 10, RNA in situ); (embryonic stage 9, RNA in situ)
- nuf: (embryonic stage 9, RNA in situ); (embryonic stage 10, RNA in situ)
- Nup50: (embryonic stage 9, RNA in situ); (embryonic stage 10, RNA in situ)
- Nxt1 (NTF2-related export protein 1): (embryonic stage 9, RNA in situ); (embryonic stage 10, RNA in situ)
- Obp28a: (embryonic stage 12, RNA in situ); (embryonic stage 11, RNA in situ)
- Obp99a: (embryonic stage 10, RNA in situ); (embryonic stage 9, RNA in situ)
- oc: (embryonic stage 10, RNA in situ); (embryonic stage 9, RNA in situ)
- Ocho: (embryonic stage 9, RNA in situ); (embryonic stage 10, RNA in situ)
- odd: (embryonic stage 10, RNA in situ); (embryonic stage 9, RNA in situ)
- Optix: (embryonic stage 9, RNA in situ); (embryonic stage 10, RNA in situ)
- Orc2: (embryonic stage 10, RNA in situ); (embryonic stage 9, RNA in situ)
- Orc5: (embryonic stage 10, RNA in situ); (embryonic stage 9, RNA in situ)
- Orc6: (embryonic stage 9, RNA in situ); (embryonic stage 10, RNA in situ)
- Orct2: (embryonic stage 10, RNA in situ); (embryonic stage 9, RNA in situ)
- Pak: (embryonic stage 12, RNA in situ); (embryonic stage 9, RNA in situ); 2 more
- path: (embryonic stage 12, RNA in situ); (embryonic stage 10, RNA in situ); 2 more
- pav: (embryonic stage 10, RNA in situ); (embryonic stage 9, RNA in situ)
- PCNA: (embryonic stage 10, RNA in situ); (embryonic stage 9, RNA in situ)
- Pdcd4: (embryonic stage 9, RNA in situ); (embryonic stage 10, RNA in situ)
- pdm2: (embryonic stage 9, RNA in situ); (embryonic stage 12, RNA in situ); 2 more
- phtm: (embryonic stage 10, RNA in situ); (embryonic stage 9, RNA in situ)
- phyl: (embryonic stage 10, RNA in situ); (embryonic stage 9, RNA in situ)
- Piezo: (embryonic stage 9, RNA in situ); (embryonic stage 10, RNA in situ)
- Pif1A: (embryonic stage 9, RNA in situ); (embryonic stage 10, RNA in situ)
- pita: (embryonic stage 10, RNA in situ); (embryonic stage 9, RNA in situ)
- pnt (pointed): (embryonic stage 10, RNA in situ); (embryonic stage 9, RNA in situ); 2 more
- Poc1: (embryonic stage 10, RNA in situ); (embryonic stage 9, RNA in situ)
- pod1: (embryonic stage 10, RNA in situ); (embryonic stage 9, RNA in situ)
- PolD1 (DNA polymerase delta subunit 1): (embryonic stage 10, RNA in situ); (embryonic stage 9, RNA in situ)
- Pop2: (embryonic stage 10, RNA in situ); (embryonic stage 9, RNA in situ)
- porin: (embryonic stage 9, RNA in situ); (embryonic stage 10, RNA in situ)
- Poxn (Pox neuro): (embryonic stage 11, RNA in situ); (embryonic stage 10, RNA in situ); 2 more
- Ppa: (embryonic stage 10, RNA in situ); (embryonic stage 9, RNA in situ)
- pros (prospero): (embryonic stage 10, RNA in situ); (embryonic stage 9, RNA in situ)
- Prp40: (embryonic stage 9, RNA in situ); (embryonic stage 10, RNA in situ)
- pths: (embryonic stage 9, RNA in situ); (embryonic stage 10, RNA in situ)
- Ptpmeg: (embryonic stage 10, RNA in situ); (embryonic stage 9, RNA in situ)
- Ptr: (embryonic stage 9, RNA in situ); (embryonic stage 10, RNA in situ)
- pxb: (embryonic stage 9, RNA in situ); (embryonic stage 10, RNA in situ)
- pzg: (embryonic stage 9, RNA in situ); (embryonic stage 10, RNA in situ)
- qtc: (embryonic stage 11, RNA in situ); (embryonic stage 12, RNA in situ)
- RalGPS: (embryonic stage 9, RNA in situ); (embryonic stage 10, RNA in situ)
- Ran: (embryonic stage 9, RNA in situ); (embryonic stage 10, RNA in situ)
- RanGAP: (embryonic stage 10, RNA in situ); (embryonic stage 9, RNA in situ)
- RapGAP1 (Rap GTPase activating protein 1): (embryonic stage 9, RNA in situ); (embryonic stage 10, RNA in situ)
- rau: (embryonic stage 10, RNA in situ); (embryonic stage 9, RNA in situ)
- Rbbp5: (embryonic stage 9, RNA in situ); (embryonic stage 10, RNA in situ)
- Rbf: (embryonic stage 10, RNA in situ); (embryonic stage 9, RNA in situ)
- Rbf2: (embryonic stage 9, RNA in situ); (embryonic stage 10, RNA in situ)
- Rcc1: (embryonic stage 10, RNA in situ); (embryonic stage 9, RNA in situ)
- rdx: (embryonic stage 10, RNA in situ); (embryonic stage 9, RNA in situ)
- ref(2)P (refractory to sigma P): (embryonic stage 10, RNA in situ); (embryonic stage 9, RNA in situ)
- REG: (embryonic stage 10, RNA in situ); (embryonic stage 9, RNA in situ)
- rept: (embryonic stage 10, RNA in situ); (embryonic stage 9, RNA in situ)
- REPTOR (Repressed by TOR): (embryonic stage 10, RNA in situ); (embryonic stage 9, RNA in situ)
- RfC4: (embryonic stage 9, RNA in situ); (embryonic stage 10, RNA in situ)
- Rfx: (embryonic stage 12, RNA in situ); (embryonic stage 11, RNA in situ)
- Rga: (embryonic stage 10, RNA in situ); (embryonic stage 9, RNA in situ)
- RhoGAP71E: (embryonic stage 9, RNA in situ); (embryonic stage 10, RNA in situ)
- RhoGEF3: (embryonic stage 10, RNA in situ); (embryonic stage 9, RNA in situ)
- RhoGEF4: (embryonic stage 10, RNA in situ); (embryonic stage 9, RNA in situ)
- RhoU: (embryonic stage 9, RNA in situ); (embryonic stage 10, RNA in situ); 2 more
- Rif1: (embryonic stage 10, RNA in situ); (embryonic stage 9, RNA in situ)
- RNaseX25: (embryonic stage 9, RNA in situ); (embryonic stage 10, RNA in situ)
- rngo: (embryonic stage 10, RNA in situ); (embryonic stage 9, RNA in situ)
- RnpS1: (embryonic stage 9, RNA in situ); (embryonic stage 10, RNA in situ)
- RnrS: (embryonic stage 10, RNA in situ); (embryonic stage 9, RNA in situ)
- row: (embryonic stage 9, RNA in situ); (embryonic stage 10, RNA in situ)
- RPA1 (Replication protein A1): (embryonic stage 10, RNA in situ); (embryonic stage 9, RNA in situ)
- RPA2: (embryonic stage 9, RNA in situ); (embryonic stage 10, RNA in situ)
- Rrp1 (Recombination repair protein 1): (embryonic stage 9, RNA in situ); (embryonic stage 10, RNA in situ)
- Rtel1: (embryonic stage 9, RNA in situ); (embryonic stage 10, RNA in situ)
- rump: (embryonic stage 10, RNA in situ); (embryonic stage 9, RNA in situ)
- run: (embryonic stage 9, RNA in situ); (embryonic stage 10, RNA in situ)
- S (Star): (embryonic stage 10, RNA in situ); (embryonic stage 9, RNA in situ)
- sala: (embryonic stage 10, RNA in situ); (embryonic stage 9, RNA in situ)
- salm: (embryonic stage 9, RNA in situ); (embryonic stage 12, RNA in situ); 2 more
- Sce: (embryonic stage 10, RNA in situ); (embryonic stage 9, RNA in situ)
- scra: (embryonic stage 9, RNA in situ); (embryonic stage 10, RNA in situ)
- sd: (embryonic stage 10, RNA in situ); (embryonic stage 9, RNA in situ)
- Sdc: (embryonic stage 10, RNA in situ); (embryonic stage 9, RNA in situ)
- Sema5c: (embryonic stage 10, RNA in situ); (embryonic stage 9, RNA in situ)
- sens: (embryonic stage 11, RNA in situ); (embryonic stage 11, immunohistochemistry) PMID:22307614; 3 more
- Septin2 (Septin 2): (embryonic stage 10, RNA in situ); (embryonic stage 9, RNA in situ)
- seq: (embryonic stage 12, RNA in situ); (embryonic stage 9, RNA in situ); 2 more
- Set8: (embryonic stage 9, RNA in situ); (embryonic stage 10, RNA in situ)
- Sf3b2: (embryonic stage 9, RNA in situ); (embryonic stage 10, RNA in situ)
- Sf3b6: (embryonic stage 9, RNA in situ); (embryonic stage 10, RNA in situ)
- Sgsh: (embryonic stage 12, RNA in situ); (embryonic stage 11, RNA in situ)
- shg: (embryonic stage 12, RNA in situ); (embryonic stage 11, RNA in situ); 2 more
- Shrm: (embryonic stage 9, RNA in situ); (embryonic stage 10, RNA in situ); 2 more
- sip2: (embryonic stage 10, RNA in situ); (embryonic stage 9, RNA in situ)
- Sirt4 (Sirtuin 4): (embryonic stage 9, RNA in situ); (embryonic stage 10, RNA in situ)
- Sirup: (embryonic stage 9, RNA in situ); (embryonic stage 10, RNA in situ)
- siz: (embryonic stage 10, RNA in situ); (embryonic stage 9, RNA in situ)
- skd: (embryonic stage 10, RNA in situ); (embryonic stage 9, RNA in situ)
- skl: (embryonic stage 10, RNA in situ); (embryonic stage 9, RNA in situ)
- sktl: (embryonic stage 10, RNA in situ); (embryonic stage 9, RNA in situ)
- Slbp: (embryonic stage 9, RNA in situ); (embryonic stage 10, RNA in situ)
- slp1: (embryonic stage 10, RNA in situ); (embryonic stage 12, RNA in situ); 2 more
- slp2: (embryonic stage 10, RNA in situ); (embryonic stage 9, RNA in situ)
- smal: (embryonic stage 9, RNA in situ); (embryonic stage 10, RNA in situ)
- SMC2: (embryonic stage 10, RNA in situ); (embryonic stage 9, RNA in situ)
- smg: (embryonic stage 10, RNA in situ); (embryonic stage 9, RNA in situ)
- smo: (embryonic stage 10, RNA in situ); (embryonic stage 9, RNA in situ); 2 more
- sn: (embryonic stage 10, RNA in situ); (embryonic stage 9, RNA in situ)
- sna: (embryonic stage 10, RNA in situ); (embryonic stage 9, RNA in situ)
- Snr1: (embryonic stage 10, RNA in situ); (embryonic stage 9, RNA in situ)
- sob (sister of odd and bowl): (embryonic stage 9, RNA in situ); (embryonic stage 10, RNA in situ)
- Sox15: (embryonic stage 12, RNA in situ); (embryonic stage 11, RNA in situ)
- SoxN (SoxNeuro): (embryonic stage 9, RNA in situ); (embryonic stage 10, RNA in situ)
- Spc105R: (embryonic stage 11, RNA in situ); (embryonic stage 12, RNA in situ); 2 more
- spidey (spidey): (embryonic stage 10, RNA in situ); (embryonic stage 9, RNA in situ)
- SRPK: (embryonic stage 10, RNA in situ); (embryonic stage 9, RNA in situ)
- ss: (embryonic stage 11, RNA in situ); (embryonic stage 10, RNA in situ); 2 more
- Stat92E: (embryonic stage 9, RNA in situ); (embryonic stage 10, RNA in situ)
- stau: (embryonic stage 10, RNA in situ); (embryonic stage 9, RNA in situ)
- sti: (embryonic stage 9, RNA in situ); (embryonic stage 10, RNA in situ)
- su(Hw): (embryonic stage 10, RNA in situ); (embryonic stage 9, RNA in situ)
- Su(var)3-7 (Suppressor of variegation 3-7): (embryonic stage 10, RNA in situ); (embryonic stage 9, RNA in situ)
- Sulf1: (embryonic stage 11, RNA in situ); (embryonic stage 10, RNA in situ); 2 more
- sv: (embryonic stage 11, RNA in situ); (embryonic stage 12, RNA in situ)
- Taf13: (embryonic stage 10, RNA in situ); (embryonic stage 9, RNA in situ)
- tap: (embryonic stage 10, RNA in situ); (embryonic stage 9, RNA in situ)
- Tet: (embryonic stage 10, RNA in situ); (embryonic stage 9, RNA in situ)
- TfAP-2 (Transcription factor AP-2): (embryonic stage 9, RNA in situ); (embryonic stage 10, RNA in situ)
- TfIIA-S: (embryonic stage 10, RNA in situ); (embryonic stage 9, RNA in situ)
- Thor: (embryonic stage 10, RNA in situ); (embryonic stage 9, RNA in situ)
- timeout: (embryonic stage 10, RNA in situ); (embryonic stage 9, RNA in situ)
- tkv: (embryonic stage 9, RNA in situ); (embryonic stage 10, RNA in situ)
- tld: (embryonic stage 9, RNA in situ); (embryonic stage 10, RNA in situ)
- tll (tailless): (embryonic stage 9, RNA in situ); (embryonic stage 10, RNA in situ)
- Tmem214: (embryonic stage 9, RNA in situ); (embryonic stage 10, RNA in situ)
- toc: (embryonic stage 10, RNA in situ); (embryonic stage 9, RNA in situ)
- Toll-6: (embryonic stage 9, RNA in situ); (embryonic stage 10, RNA in situ)
- Toll-7: (embryonic stage 10, RNA in situ); (embryonic stage 9, RNA in situ)
- toy: (embryonic stage 10, RNA in situ); (embryonic stage 9, RNA in situ)
- TP53INP: (embryonic stage 9, RNA in situ); (embryonic stage 10, RNA in situ)
- Traf4: (embryonic stage 10, RNA in situ); (embryonic stage 9, RNA in situ)
- trbl: (embryonic stage 10, RNA in situ); (embryonic stage 9, RNA in situ)
- Tre1: (embryonic stage 9, RNA in situ); (embryonic stage 10, RNA in situ)
- Trim9: (embryonic stage 10, RNA in situ); (embryonic stage 9, RNA in situ)
- trn (tartan): (embryonic stage 9, RNA in situ); (embryonic stage 10, RNA in situ)
- trx: (embryonic stage 9, RNA in situ); (embryonic stage 10, RNA in situ)
- Ts: (embryonic stage 9, RNA in situ); (embryonic stage 10, RNA in situ)
- tsl (torso-like): (embryonic stage 9, RNA in situ); (embryonic stage 10, RNA in situ)
- Tsp: (embryonic stage 10, RNA in situ); (embryonic stage 9, RNA in situ)
- Uba1: (embryonic stage 10, RNA in situ); (embryonic stage 9, RNA in situ)
- ush: (embryonic stage 11, RNA in situ); (embryonic stage 12, RNA in situ)
- velo: (embryonic stage 10, RNA in situ); (embryonic stage 9, RNA in situ)
- vls (valois): (embryonic stage 9, RNA in situ); (embryonic stage 10, RNA in situ)
- wdn: (embryonic stage 10, RNA in situ); (embryonic stage 9, RNA in situ)
- wech: (embryonic stage 10, RNA in situ); (embryonic stage 9, RNA in situ)
- wg: (embryonic stage 10, RNA in situ); (embryonic stage 9, RNA in situ)
- wnd (wallenda): (embryonic stage 9, RNA in situ); (embryonic stage 10, RNA in situ)
- Wnt4: (embryonic stage 10, RNA in situ); (embryonic stage 9, RNA in situ)
- wntD: (embryonic stage 10, RNA in situ); (embryonic stage 9, RNA in situ)
- x16: (embryonic stage 9, RNA in situ); (embryonic stage 10, RNA in situ)
- XNP: (embryonic stage 9, RNA in situ); (embryonic stage 10, RNA in situ)
- yellow-e3: (embryonic stage 9, RNA in situ); (embryonic stage 10, RNA in situ)
- yem: (embryonic stage 10, RNA in situ); (embryonic stage 9, RNA in situ)
- Yp1: (embryonic stage 11, RNA in situ); (embryonic stage 12, RNA in situ)
- ZAP3: (embryonic stage 10, RNA in situ); (embryonic stage 9, RNA in situ)
- zf30C (zinc finger protein 30C): (embryonic stage 9, RNA in situ); (embryonic stage 10, RNA in situ)
- Zn72D: (embryonic stage 10, RNA in situ); (embryonic stage 9, RNA in situ)
